Transcription factor: MYB3 (AT1G22640)
Species: Arabidopsis thaliana
Database: AGRIS AtRegNet

Confirmed direct targets, PMID 25533953 (3):
4CL1, HCT, C4H

Unconfirmed direct targets, activated, PMID 25265867 (1):
VND7
